Cervical dystonia
Homo sapiens, Enrichr library Rare Diseases GeneRIF ARCHS4 Predictions

Set type: genes associated with a disease
Resource: https://www.ncbi.nlm.nih.gov/gene/about-generif

Genes (200):
ABCA2, ABR, ACAP3, ADAM11, ADD1, ADGRB2, ADORA1, AGAP2, AGAP3, AK5, APBB1, APLP1, ARHGEF25, ASPNAT, ATN1, ATP1A3, ATP2B2, ATP2B3, ATXN7L3, B3GAT1, BCL2L2, BRSK1, BSN, CA11, CABP1,
CADM3, CALM3, CAMK2A, CAMK2B, CAMKK2, CAMTA2, CASKIN1, CBLN3, CDC42BPB, CEND1, CHN1, CHRM1, CIC, CLIP2, CLIP3, CLSTN3, CNTNAP1, CPLX1, CPLX2, CRTC1, CTIF, DCTN1, DGKZ, DIRAS1, DIRAS2,
DKK3, DLG4, DNAJB2, DNAJC6, DNM1, EPB41L1, FAIM2, FAM131B, FAM163B, FAM168A, FBXL16, FBXO41, GABBR1, GABRD, GAS7, GDI1, GNAO1, GNB1, GRIN1, HCN2, HPCA, HPCAL4, IDS, IGSF8, IQSEC1,
IQSEC2, IQSEC3, KCNA2, KCNC1, KCNC3, KCNH3, KCNJ4, KCNJ9, KCNQ2, KCNS1, KCNT1, KIAA0513, KIF1A, KIF3C, KIF5A, KLC2, LGI3, LMTK3, LYNX1, MADD, MAP1A, MAP3K10, MAP4, MAPK8IP1, MAPK8IP2,
MAPK8IP3, MAPRE3, MDGA1, MEGF8, MINK1, MPRIP, MTCL2, MTSS2, MTURN, NAPB, NCDN, NCS1, NDRG2, NDRG4, NFASC, NGEF, NISCH, NPTXR, NRGN, NRXN2, NXPH3, NYAP1, OLFM1, PACS2, PACSIN1,
PAQR6, PCDHGC5, PDZD4, PHF24, PHYHIP, PI4KA, PIP5K1C, PKD1, PLEKHB1, PLEKHM2, PNMA8B, PPFIA3, PPFIA4, PPP1R9B, PPP2R2C, PPP2R5B, PPP3R1, PRKAR1B, PSD, RAB3A, RAB6B, RALGDS, RASGRF1, RHOBTB2, RIMS3,
RP5-1187M17.10, RPH3A, RUNDC3A, RUSC2, SBF1, SCAF1, SCAMP5, SCN2B, SEPTIN4, SEPTIN5, SIN3B, SKI, SLC12A5, SLC17A7, SLC22A17, SLC25A23, SLC6A17, SLC6A7, SLC8A2, SNAP25, SNAP91, SNCB, SNPH, SPTAN1, SPTBN4,
STMN3, STX1B, STXBP1, SULT4A1, SV2B, SYN1, SYN2, SYNGR1, SYP, TAOK2, TEF, THRA, THY1, TLE5, TMEM151B, TMEM59L, TOLLIP, TOM1L2, TPPP, UNC13A, UNC5A, VAMP2, VSNL1, YWHAG, ZC3H7B
